Disease: Charcot-Marie-Tooth disease type 4B3
Species: Danio rerio
Database: Alliance of Genome Resources disease annotations
Description: A Charcot-Marie-Tooth disease type 4 that has material basis in homozygous or compound heterozygous mutation in the SBF1 gene on chromosome 22q.
Identifier: DOID:0110194
Synonyms: Charcot-Marie-Tooth disease, demyelinating, type 4B3; CMT4B3; SBF1-RELATED CONDITION
Parent terms: is a Charcot-Marie-Tooth disease type 4; is a autosomal recessive disease
Evidence codes: IEA electronic annotation; TAS traceable author statement

Associated genes (1):
- sbf1 (SET binding factor 1): implicated, TAS (hsc231) PMID:40066109 | implicated via orthology, IEA based on SBF1 (Hsa), Sbf1 (Mmu)
